Organism: Rattus norvegicus
Source: Gene Ontology annotations
Aspect: biological process
Evidence codes: IDA direct assay; IEA electronic annotation; IMP mutant phenotype; ISO sequence orthology

Genes annotated directly (8):
- Asic1 (acid sensing ion channel subunit 1): acts upstream of or within, ISO
- Ggcx (gamma-glutamyl carboxylase): involved in, ISO
- Gnao1 (G protein subunit alpha o1): involved in, IDA PMID:11050179
- Nf1 (neurofibromin 1): acts upstream of or within, ISO
- Pnkd (PNKD metallo-beta-lactamase domain containing): acts upstream of or within, ISO | involved in, IEA; ISO
- Slc30a1 (solute carrier family 30 member 1): involved in, IMP PMID:16741752
- Syt1 (synaptotagmin 1): involved in, IMP PMID:9570782
- Syt4 (synaptotagmin 4): involved in, IDA PMID:10397765

Further genes annotated to more specific terms (3):
- Htr6 (5-hydroxytryptamine receptor 6)
- Ppp1r9a (protein phosphatase 1, regulatory subunit 9A)
- Prkn (parkin RBR E3 ubiquitin protein ligase)

GO term: negative regulation of neurotransmitter secretion
Any process that stops, prevents, or reduces the frequency, rate or extent of the regulated release of a neurotransmitter.
Identifier: GO:0046929
Synonyms: down regulation of neurotransmitter secretion; down-regulation of neurotransmitter secretion; downregulation of neurotransmitter secretion
Parent terms: is a regulation of neurotransmitter secretion; is a negative regulation of neurotransmitter transport; is a negative regulation of secretion by cell
Regulates: negatively regulates neurotransmitter secretion
Child terms with annotated genes: negative regulation of acetylcholine secretion, neurotransmission (1); negative regulation of spontaneous neurotransmitter secretion (2)
